# FIP1L1 (factor interacting with PAPOLA and CPSF1) (part 2 of 5)

Organism: Homo sapiens
Source: GTRD 20.06
Method: at least one ChIP-seq meta-cluster of the factor in the promoter, -1000 to +100 bp from the transcription start site

Bound genes, continued:
CUL4A, CUL4B, CUL5, CUL7, CUL9, CUTA, CUTC, CUX1, CWC15, CWC22, CWC25, CWC27, CWF19L2, CXADR, CXCL1, CXCL12, CXCL2, CXorf38, CXorf58, CXXC1, CXXC4, CXXC5, CXXC5-AS1, CYB561, CYB561A3,
CYB561D1, CYB561D2, CYB5A, CYB5B, CYB5D1, CYB5D2, CYB5R1, CYB5R2, CYB5R4, CYB5R5, CYBA, CYBC1, CYBRD1, CYC1, CYCS, CYFIP1, CYGB, CYP1A1, CYP20A1, CYP21A2, CYP26A1, CYP26B1, CYP27A1, CYP27B1, CYP2D8P,
CYP2E1, CYP2F1, CYP2R1, CYP2S1, CYP2U1-AS1, CYP4F12, CYP4V2, CYP51A1, CYP51A1-AS1, CYREN, CYRIB, CYSRT1, CYSTM1, CYTH2, CYTH3, CZIB, CZIB-DT, D2HGDH, DAAM1, DAB1, DAB2IP, DAD1, DAGLA, DAGLB, DALRD3,
DANCR, DAO, DAP, DAP-DT, DAP3, DAPK1, DAPK2, DAPK3, DARS1, DARS1-AS1, DARS2, DAXX, DAZAP1, DAZAP2, DBF4, DBF4B, DBI, DBIL5P, DBN1, DBNDD1, DBNDD2, DBNL, DBP, DBR1, DBT,
DCAF11, DCAF13, DCAF15, DCAF16, DCAF17, DCAF4, DCAF6, DCAF8, DCBLD1, DCBLD2, DCDC1, DCDC2, DCK, DCLK2, DCLRE1A, DCLRE1B, DCLRE1C, DCP1A, DCP1B, DCP2, DCPH1, DCTD, DCTN1, DCTN2, DCTN4,
DCTN5, DCTPP1, DCUN1D1, DCUN1D2, DCUN1D3, DCUN1D4, DCUN1D5, DCXR, DCXR-DT, DDA1, DDAH2, DDHD1, DDHD2, DDI2, DDIT3, DDIT4, DDIT4-AS1, DDR1, DDRGK1, DDX1, DDX11, DDX11-AS1, DDX11L2, DDX17, DDX18,
DDX19A, DDX19A-DT, DDX19B, DDX21, DDX23, DDX25, DDX27, DDX31, DDX39B, DDX39B-AS1, DDX3X, DDX41, DDX42, DDX46, DDX47, DDX49, DDX5, DDX50, DDX51, DDX52, DDX54, DDX55, DDX56, DDX59, DDX6,
DDX60L, DEAF1, DECR1, DECR2, DEDD, DEDD2, DEF6, DEF8, DEGS1, DEK, DELE1, DEMA1, DENND10, DENND1A, DENND1B, DENND1C, DENND2A, DENND2B, DENND3, DENND3-AS1, DENND4A, DENND4B, DENND4C, DENND5A, DENND5B,
DENND5B-AS1, DENND6A, DENND6A-DT, DENND6B, DENR, DEPDC1, DEPDC1B, DEPDC4, DEPDC5, DEPDC7, DEPP1, DEPTOR, DERA, DERL1, DERL2, DERL3, DESI1, DESI2, DET1, DEUP1, DFFA, DFFB, DGAT1, DGAT2, DGAT2-DT,
DGCR2, DGCR6L, DGCR8, DGKA, DGKD, DGKE, DGKH, DGKI, DGKQ, DGKZ, DGLUCY, DGUOK, DHCR24, DHCR7, DHCR7-DT, DHDDS, DHFR, DHFR2, DHH-AS1, DHODH, DHPS, DHRS1, DHRS11, DHRS12, DHRS13,
DHRS2, DHRS3, DHRS4L1, DHRS4L2, DHRS7, DHTKD1, DHX15, DHX16, DHX29, DHX30, DHX32, DHX33, DHX34, DHX35, DHX36, DHX37, DHX38, DHX40, DHX57, DHX58, DHX8, DHX9, DIABLO, DIAPH1, DIAPH3,
DICER1, DICER1-AS1, DIDO1, DIMT1, DIP2A, DIP2B, DIP2C, DIPK1A, DIPK1B, DIPK2A, DIRC3, DIS3L, DIS3L-AS1, DIS3L2, DISC1, DISP2, DISP3, DIXDC1, DKC1, DKKL1, DLAT, DLC1, DLD, DLEU2, DLG2,
DLG4, DLG5, DLGAP4, DLGAP4-AS1, DLK2, DLL1, DLL4, DLST, DLX1, DLX2, DLX2-DT, DLX4, DLX6, DMAC2, DMAC2L, DMAP1, DMGDH, DMKN, DMPK, DMRT2, DMRTA1, DMTF1, DMTF1-AS1, DMTN, DMWD,
DMXL1, DMXL2, DNA2, DNAAF1, DNAAF19, DNAAF2, DNAAF3, DNAAF5, DNAAF8, DNAAF9, DNAH10, DNAH14, DNAH2, DNAH3, DNAH7, DNAI1, DNAI4, DNAI7, DNAJA1, DNAJA2, DNAJA2-DT, DNAJA3, DNAJB1, DNAJB11, DNAJB12,
DNAJB14, DNAJB2, DNAJB4, DNAJB5, DNAJB5-DT, DNAJB6, DNAJC1, DNAJC10, DNAJC11, DNAJC13, DNAJC14, DNAJC19, DNAJC2, DNAJC21, DNAJC24, DNAJC27, DNAJC27-AS1, DNAJC28, DNAJC3, DNAJC3-DT, DNAJC4, DNAJC5, DNAJC5B, DNAJC7, DNAJC8,
DNAJC9-AS1, DNAL4, DNALI1, DNASE1, DNASE1L1, DNASE1L2, DNLZ, DNM1, DNM1L, DNM3, DNMT1, DNMT3A, DNPEP, DNPEP-AS1, DNPH1, DNTTIP1, DNTTIP2, DOC2A, DOCK11, DOCK4, DOCK6, DOCK7, DOCK7-DT, DOCK8, DOCK9,
DOHH, DOK1, DOK4, DOK6, DOLK, DONSON, DOP1A, DOP1B, DOT1L, DPAGT1, DPCD, DPEP1, DPF1, DPF2, DPH3, DPH5, DPH5-DT, DPH6, DPH6-DT, DPH7, DPM1, DPM2, DPM3, DPP7, DPP8,
DPP9, DPY19L1, DPY19L3, DPY19L3-DT, DPY19L4, DPY30, DPYSL2, DPYSL5, DQX1, DR1, DRAM1, DRAM2, DRAP1, DRC10, DRC3, DRC4, DRC7, DRC8, DRC9, DRD1, DRG1, DRG2, DROSHA, DSC2, DSCAML1,
DSCC1, DSE, DSEL-AS1, DSG2, DSN1, DSP, DSP-AS1, DST, DSTYK, DTD1, DTD2, DTL, DTNA, DTNB, DTWD1, DTWD2, DTX3L, DTX4, DTYMK, DUBR, DUS1L, DUS2, DUS3L, DUS4L, DUSP1,
DUSP10, DUSP11, DUSP12, DUSP13B, DUSP14, DUSP16, DUSP18, DUSP22, DUSP28, DUSP3, DUSP4, DUSP5, DUSP7, DUT, DUT-AS1, DUX4L17, DUX4L34, DVL1, DVL2, DXO, DYDC1, DYDC2, DYM, DYNC1I1, DYNC1I2,
DYNC1LI1, DYNC1LI2, DYNC1LI2-DT, DYNC2I1, DYNC2I2, DYNLL1, DYNLRB1, DYNLRB2, DYNLT2, DYNLT2B, DYNLT3, DYNLT4, DYRK1A, DYRK1B, DYRK3, DYRK3-AS1, DYRK4, DZANK1, DZIP3, E2F1, E2F2, E2F3, E2F4, E2F5, E2F6,
E2F7, E2F8, E4F1, EAF1, EAF2, EAPP, EARS2, EBAG9, EBAG9P1, EBF2, EBF4, EBLN3P, EBNA1BP2, ECD, ECE1, ECE2, ECH1, ECHDC1, ECHDC2, ECHDC3, ECI1, ECI2, ECI2-DT, ECPAS, ECSIT,
ECT2, EDARADD, EDC4, EDEM3, EDN1, EDRF1, EDRF1-DT, EEA1, EED, EEF1A1, EEF1A1P23, EEF1AKMT1, EEF1AKMT2, EEF1AKMT3, EEF1B2, EEF1D, EEF1E1, EEF1G, EEF2, EEF2K, EEF2KMT, EEFSEC, EEIG1, EEIG2, EEPD1,
EFCAB12, EFCAB13, EFCAB14, EFCAB5, EFCAB7, EFEMP2, EFHB, EFHC1, EFHD1, EFL1, EFNA1, EFNA2, EFNA3, EFNA4, EFNA4-EFNA3, EFNB1, EFR3B, EFTUD2, EGFL7, EGFL8, EGFR-AS1, EGLN2, EGLN3, EGR1, EGR3,
EHBP1, EHBP1-AS1, EHBP1L1, EHD1, EHD2, EHD4, EHHADH, EHMT1, EHMT2, EI24, EID1, EID2B, EIF1, EIF1AD, EIF1AX, EIF1B, EIF2AK1, EIF2AK2, EIF2AK3, EIF2AK3-DT, EIF2AK4, EIF2B1, EIF2B3, EIF2B4, EIF2B5,
EIF2D, EIF2S2, EIF2S3, EIF2S3B, EIF2S3P1, EIF3A, EIF3B, EIF3D, EIF3E, EIF3F, EIF3G, EIF3H, EIF3I, EIF3J, EIF3J-DT, EIF3K, EIF3L, EIF3M, EIF4A1, EIF4A2, EIF4A3, EIF4B, EIF4E2, EIF4E3, EIF4EBP1,
EIF4EBP2, EIF4EBP3, EIF4ENIF1, EIF4G1, EIF4G2, EIF4G3, EIF4H, EIF5, EIF5A, EIF5B, ELAC1, ELAC2, ELANE, ELAPOR2, ELAVL1, ELF1, ELF2, ELF4, ELK1, ELK3, ELK4, ELL, ELL2, ELL3, ELMO1,
ELMO2, ELMO3, ELMOD2, ELMOD3, ELN, ELOA, ELOA-AS1, ELOB, ELOC, ELOF1, ELOVL1, ELOVL2, ELOVL2-AS1, ELOVL3, ELOVL7, ELP1, ELP2, ELP3, ELP4, ELP5, ELP6, EMC1, EMC1-AS1, EMC10, EMC2,
EMC3, EMC6, EMC7, EMC8, EMC9, EMD, EME2, EMG1, EMG1-1, EMILIN2, EMILIN3, EML2, EML3, EML4, EML5, EMP2, EMP3, EMSY, EMSY-DT, EMX1, EMX2, EMX2OS, EN1, EN2, EN2-DT,
ENAH, ENC1, ENDOD1, ENDOG, ENDOV, ENGASE, ENKD1, ENKUR, ENO1, ENO1-AS1, ENO2, ENO3, ENOPH1, ENOSF1, ENOX2, ENPP1, ENPP3, ENPP7, ENSA, ENSG00000004866, ENSG00000063587, ENSG00000064489, ENSG00000100101, ENSG00000105793, ENSG00000105889,
ENSG00000106540, ENSG00000111671, ENSG00000111850, ENSG00000115239, ENSG00000116957, ENSG00000119812, ENSG00000120709, ENSG00000124224, ENSG00000124593, ENSG00000133961, ENSG00000139323, ENSG00000140650, ENSG00000141858, ENSG00000142539, ENSG00000144455, ENSG00000144785, ENSG00000145391, ENSG00000145979, ENSG00000148362, ENSG00000150526, ENSG00000151327, ENSG00000154874, ENSG00000156273, ENSG00000158169, ENSG00000158747,
ENSG00000159216, ENSG00000159239, ENSG00000163156, ENSG00000163602, ENSG00000164053, ENSG00000166272, ENSG00000166848, ENSG00000167459, ENSG00000167774, ENSG00000167807, ENSG00000168852, ENSG00000169093, ENSG00000170919, ENSG00000171570, ENSG00000172974, ENSG00000173366, ENSG00000175170, ENSG00000176124, ENSG00000176912, ENSG00000176933, ENSG00000177173, ENSG00000177418, ENSG00000178636, ENSG00000178882, ENSG00000180610,
ENSG00000181135, ENSG00000181222, ENSG00000182621, ENSG00000182912, ENSG00000183308, ENSG00000183929, ENSG00000184220, ENSG00000185168, ENSG00000186184, ENSG00000186301, ENSG00000186448, ENSG00000187172, ENSG00000188002, ENSG00000188086, ENSG00000188185, ENSG00000188223, ENSG00000188365, ENSG00000196096, ENSG00000196295, ENSG00000196605, ENSG00000196741, ENSG00000196826, ENSG00000196951, ENSG00000197099, ENSG00000197182,
ENSG00000197536, ENSG00000197912, ENSG00000197943, ENSG00000198211, ENSG00000198948, ENSG00000200084, ENSG00000203321, ENSG00000203441, ENSG00000203497, ENSG00000203546, ENSG00000203709, ENSG00000203761, ENSG00000203804, ENSG00000204055, ENSG00000204060, ENSG00000204183, ENSG00000204188, ENSG00000204422, ENSG00000204894, ENSG00000205534, ENSG00000205579, ENSG00000206145, ENSG00000206168, ENSG00000206417, ENSG00000206549,
ENSG00000206828, ENSG00000212127, ENSG00000212978, ENSG00000213149, ENSG00000213160, ENSG00000213228, ENSG00000213888, ENSG00000213904, ENSG00000213999, ENSG00000214189, ENSG00000214265, ENSG00000214298, ENSG00000214347, ENSG00000214369, ENSG00000214439, ENSG00000214559, ENSG00000214646, ENSG00000214812, ENSG00000215067, ENSG00000215154, ENSG00000215184, ENSG00000215440, ENSG00000215447, ENSG00000215464, ENSG00000215790,
ENSG00000215838, ENSG00000215878, ENSG00000216331, ENSG00000216775, ENSG00000217746, ENSG00000217801, ENSG00000217862, ENSG00000218027, ENSG00000218226, ENSG00000218596, ENSG00000219532, ENSG00000219553, ENSG00000220139, ENSG00000220412, ENSG00000220804, ENSG00000221990, ENSG00000222386, ENSG00000222460, ENSG00000223398, ENSG00000223473, ENSG00000223475, ENSG00000223478, ENSG00000223508, ENSG00000223546, ENSG00000223635,
ENSG00000223653, ENSG00000223657, ENSG00000223745, ENSG00000223768, ENSG00000223799, ENSG00000223813, ENSG00000223935, ENSG00000224032, ENSG00000224043, ENSG00000224063, ENSG00000224086, ENSG00000224093, ENSG00000224157, ENSG00000224195, ENSG00000224307, ENSG00000224311, ENSG00000224321, ENSG00000224418, ENSG00000224467, ENSG00000224505, ENSG00000224579, ENSG00000224616, ENSG00000224637, ENSG00000224647, ENSG00000224807,
ENSG00000224888, ENSG00000224897, ENSG00000225138, ENSG00000225173, ENSG00000225205, ENSG00000225392, ENSG00000225402, ENSG00000225407, ENSG00000225446, ENSG00000225506, ENSG00000225510, ENSG00000225513, ENSG00000225774, ENSG00000225806, ENSG00000225808, ENSG00000225850, ENSG00000225880, ENSG00000225969, ENSG00000225979, ENSG00000225981, ENSG00000226074, ENSG00000226158, ENSG00000226200, ENSG00000226239, ENSG00000226314,
ENSG00000226330, ENSG00000226355, ENSG00000226419, ENSG00000226445, ENSG00000226465, ENSG00000226468, ENSG00000226553, ENSG00000226659, ENSG00000226683, ENSG00000226747, ENSG00000226767, ENSG00000226801, ENSG00000226803, ENSG00000226853, ENSG00000226864, ENSG00000226912, ENSG00000226944, ENSG00000226954, ENSG00000226981, ENSG00000226987, ENSG00000227014, ENSG00000227036, ENSG00000227133, ENSG00000227141, ENSG00000227198,
ENSG00000227376, ENSG00000227398, ENSG00000227432, ENSG00000227482, ENSG00000227491, ENSG00000227492, ENSG00000227540, ENSG00000227543, ENSG00000227634, ENSG00000227671, ENSG00000227713, ENSG00000227775, ENSG00000227799, ENSG00000227803, ENSG00000227959, ENSG00000228015, ENSG00000228043, ENSG00000228144, ENSG00000228146, ENSG00000228175, ENSG00000228201, ENSG00000228242, ENSG00000228265, ENSG00000228274, ENSG00000228275,
ENSG00000228288, ENSG00000228293, ENSG00000228323, ENSG00000228327, ENSG00000228348, ENSG00000228350, ENSG00000228393, ENSG00000228404, ENSG00000228445, ENSG00000228485, ENSG00000228585, ENSG00000228616, ENSG00000228624, ENSG00000228703, ENSG00000228709, ENSG00000228782, ENSG00000228791, ENSG00000228835, ENSG00000228903, ENSG00000228917, ENSG00000228918, ENSG00000228998, ENSG00000229015, ENSG00000229107, ENSG00000229167,
ENSG00000229299, ENSG00000229334, ENSG00000229388, ENSG00000229539, ENSG00000229582, ENSG00000229666, ENSG00000229738, ENSG00000229766, ENSG00000229862, ENSG00000229931, ENSG00000229947, ENSG00000229970, ENSG00000230021, ENSG00000230043, ENSG00000230138, ENSG00000230140, ENSG00000230157, ENSG00000230185, ENSG00000230337, ENSG00000230415, ENSG00000230521, ENSG00000230530, ENSG00000230555, ENSG00000230647, ENSG00000230658,
ENSG00000230695, ENSG00000230813, ENSG00000230832, ENSG00000230865, ENSG00000230866, ENSG00000230882, ENSG00000230910, ENSG00000230955, ENSG00000231154, ENSG00000231160, ENSG00000231170, ENSG00000231188, ENSG00000231234, ENSG00000231294, ENSG00000231304, ENSG00000231471, ENSG00000231513, ENSG00000231584, ENSG00000231643, ENSG00000231703, ENSG00000231744, ENSG00000231770, ENSG00000231793, ENSG00000231802, ENSG00000231827,
ENSG00000231840, ENSG00000231856, ENSG00000231881, ENSG00000232022, ENSG00000232065, ENSG00000232098, ENSG00000232104, ENSG00000232200, ENSG00000232202, ENSG00000232228, ENSG00000232273, ENSG00000232298, ENSG00000232480, ENSG00000232663, ENSG00000232912, ENSG00000233203, ENSG00000233246, ENSG00000233313, ENSG00000233396, ENSG00000233483, ENSG00000233509, ENSG00000233529, ENSG00000233648, ENSG00000233723, ENSG00000233797,
ENSG00000233806, ENSG00000233825, ENSG00000233871, ENSG00000233937, ENSG00000233975, ENSG00000234233, ENSG00000234350, ENSG00000234457, ENSG00000234494, ENSG00000234509, ENSG00000234535, ENSG00000234571, ENSG00000234625, ENSG00000234636, ENSG00000234773, ENSG00000234816, ENSG00000234832, ENSG00000235010, ENSG00000235042, ENSG00000235058, ENSG00000235129, ENSG00000235189, ENSG00000235214, ENSG00000235218, ENSG00000235280,
ENSG00000235354, ENSG00000235501, ENSG00000235563, ENSG00000235586, ENSG00000235663, ENSG00000235790, ENSG00000235910, ENSG00000235944, ENSG00000235994, ENSG00000236017, ENSG00000236021, ENSG00000236054, ENSG00000236099, ENSG00000236153, ENSG00000236200, ENSG00000236255, ENSG00000236269, ENSG00000236409, ENSG00000236514, ENSG00000236519, ENSG00000236555, ENSG00000236617, ENSG00000236677, ENSG00000236751, ENSG00000236939,
ENSG00000236940, ENSG00000237004, ENSG00000237126, ENSG00000237276, ENSG00000237329, ENSG00000237347, ENSG00000237428, ENSG00000237436, ENSG00000237438, ENSG00000237517, ENSG00000237617, ENSG00000237637, ENSG00000237753, ENSG00000237854, ENSG00000237879, ENSG00000237945, ENSG00000237980, ENSG00000238018, ENSG00000238045, ENSG00000238085, ENSG00000238123, ENSG00000238132, ENSG00000238268, ENSG00000238279, ENSG00000238287,
ENSG00000238290, ENSG00000239523, ENSG00000239544, ENSG00000239569, ENSG00000239809, ENSG00000239969, ENSG00000239985, ENSG00000240006, ENSG00000240050, ENSG00000240063, ENSG00000240429, ENSG00000240790, ENSG00000240875, ENSG00000241661, ENSG00000242073, ENSG00000242337, ENSG00000242353, ENSG00000242507, ENSG00000242759, ENSG00000242797, ENSG00000243024, ENSG00000243479, ENSG00000243501, ENSG00000244036, ENSG00000244239,
ENSG00000244255, ENSG00000244300, ENSG00000244490, ENSG00000244513, ENSG00000244560, ENSG00000244573, ENSG00000244627, ENSG00000244649, ENSG00000244879, ENSG00000245059, ENSG00000245281, ENSG00000245322, ENSG00000245468, ENSG00000245526, ENSG00000245552, ENSG00000245694, ENSG00000245750, ENSG00000245768, ENSG00000245904, ENSG00000245910, ENSG00000245958, ENSG00000245970, ENSG00000246250, ENSG00000246263, ENSG00000246283,
ENSG00000246323, ENSG00000246334, ENSG00000246560, ENSG00000246877, ENSG00000246889, ENSG00000247317, ENSG00000247324, ENSG00000247570, ENSG00000247699, ENSG00000247735, ENSG00000248015, ENSG00000248092, ENSG00000248101, ENSG00000248118, ENSG00000248180, ENSG00000248275, ENSG00000248585, ENSG00000248821, ENSG00000248884, ENSG00000248925, ENSG00000249085, ENSG00000249112, ENSG00000249345, ENSG00000249494, ENSG00000249572,
ENSG00000249650, ENSG00000249661, ENSG00000249669, ENSG00000249673, ENSG00000249679, ENSG00000249740, ENSG00000249898, ENSG00000249967, ENSG00000249996, ENSG00000250061, ENSG00000250159, ENSG00000250174, ENSG00000250222, ENSG00000250264, ENSG00000250299, ENSG00000250329, ENSG00000250343, ENSG00000250519, ENSG00000250600, ENSG00000250634, ENSG00000250644, ENSG00000250762, ENSG00000250770, ENSG00000250900, ENSG00000250938,
ENSG00000251015, ENSG00000251131, ENSG00000251151, ENSG00000251161, ENSG00000251209, ENSG00000251235, ENSG00000251298, ENSG00000251396, ENSG00000251445, ENSG00000251521, ENSG00000251569, ENSG00000251583, ENSG00000251604, ENSG00000252139, ENSG00000252211, ENSG00000252461, ENSG00000253133, ENSG00000253172, ENSG00000253218, ENSG00000253320, ENSG00000253338, ENSG00000253395, ENSG00000253535, ENSG00000253536, ENSG00000253549,
ENSG00000253552, ENSG00000253582, ENSG00000253603, ENSG00000253618, ENSG00000253633, ENSG00000253669, ENSG00000253695, ENSG00000253720, ENSG00000253917, ENSG00000254054, ENSG00000254105, ENSG00000254273, ENSG00000254275, ENSG00000254333, ENSG00000254388, ENSG00000254483, ENSG00000254518, ENSG00000254554, ENSG00000254610, ENSG00000254635, ENSG00000254678, ENSG00000254692, ENSG00000254706, ENSG00000254732, ENSG00000254762,
ENSG00000254791, ENSG00000254860, ENSG00000254929, ENSG00000254973, ENSG00000255050, ENSG00000255073, ENSG00000255104, ENSG00000255121, ENSG00000255136, ENSG00000255139, ENSG00000255145, ENSG00000255182, ENSG00000255198, ENSG00000255234, ENSG00000255236, ENSG00000255254, ENSG00000255292, ENSG00000255326, ENSG00000255400, ENSG00000255432, ENSG00000255439, ENSG00000255513, ENSG00000255518, ENSG00000255533, ENSG00000255552,
ENSG00000255568, ENSG00000255575, ENSG00000255663, ENSG00000255730, ENSG00000255835, ENSG00000255872, ENSG00000255916, ENSG00000255921, ENSG00000255933, ENSG00000255949, ENSG00000255966, ENSG00000255968, ENSG00000255992, ENSG00000256028, ENSG00000256030, ENSG00000256073, ENSG00000256176, ENSG00000256206, ENSG00000256221, ENSG00000256377, ENSG00000256407, ENSG00000256500, ENSG00000256514, ENSG00000256566, ENSG00000256591,
ENSG00000256594, ENSG00000256632, ENSG00000256646, ENSG00000256825, ENSG00000256861, ENSG00000256950, ENSG00000256966, ENSG00000257052, ENSG00000257129, ENSG00000257135, ENSG00000257155, ENSG00000257252, ENSG00000257303, ENSG00000257327, ENSG00000257390, ENSG00000257433, ENSG00000257512, ENSG00000257611, ENSG00000257767, ENSG00000257800, ENSG00000257818, ENSG00000257878, ENSG00000257921, ENSG00000258017, ENSG00000258072,
ENSG00000258082, ENSG00000258101, ENSG00000258186, ENSG00000258256, ENSG00000258285, ENSG00000258325, ENSG00000258384, ENSG00000258404, ENSG00000258457, ENSG00000258504, ENSG00000258529, ENSG00000258539, ENSG00000258633, ENSG00000258636, ENSG00000258648, ENSG00000258655, ENSG00000258656, ENSG00000258658, ENSG00000258665, ENSG00000258671, ENSG00000258674, ENSG00000258677, ENSG00000258704, ENSG00000258728, ENSG00000258741,
ENSG00000258759, ENSG00000258777, ENSG00000258881, ENSG00000258887, ENSG00000258897, ENSG00000258924, ENSG00000258957, ENSG00000258982, ENSG00000259054, ENSG00000259080, ENSG00000259121, ENSG00000259132, ENSG00000259164, ENSG00000259215, ENSG00000259251, ENSG00000259341, ENSG00000259347, ENSG00000259349, ENSG00000259353, ENSG00000259421, ENSG00000259424, ENSG00000259467, ENSG00000259522, ENSG00000259546, ENSG00000259564,
ENSG00000259595, ENSG00000259657, ENSG00000259685, ENSG00000259687, ENSG00000259699, ENSG00000259717, ENSG00000259738, ENSG00000259784, ENSG00000259788, ENSG00000259826, ENSG00000259843, ENSG00000259867, ENSG00000259910, ENSG00000259943, ENSG00000260000, ENSG00000260005, ENSG00000260018, ENSG00000260051, ENSG00000260081, ENSG00000260093, ENSG00000260101, ENSG00000260148, ENSG00000260170, ENSG00000260213, ENSG00000260219,
ENSG00000260233, ENSG00000260274, ENSG00000260281, ENSG00000260282, ENSG00000260338, ENSG00000260342, ENSG00000260350, ENSG00000260430, ENSG00000260472, ENSG00000260475, ENSG00000260493, ENSG00000260498, ENSG00000260519, ENSG00000260521, ENSG00000260526, ENSG00000260572, ENSG00000260608, ENSG00000260657, ENSG00000260669, ENSG00000260678, ENSG00000260714, ENSG00000260729, ENSG00000260735, ENSG00000260742, ENSG00000260774,
ENSG00000260806, ENSG00000260851, ENSG00000260865, ENSG00000260874, ENSG00000260927, ENSG00000260971, ENSG00000260992, ENSG00000261002, ENSG00000261029, ENSG00000261067, ENSG00000261071, ENSG00000261130, ENSG00000261202, ENSG00000261220, ENSG00000261226, ENSG00000261227, ENSG00000261299, ENSG00000261348, ENSG00000261420, ENSG00000261423, ENSG00000261427, ENSG00000261431, ENSG00000261459, ENSG00000261485, ENSG00000261487,
ENSG00000261514, ENSG00000261559, ENSG00000261574, ENSG00000261575, ENSG00000261595, ENSG00000261717, ENSG00000261793, ENSG00000261884, ENSG00000261886, ENSG00000262099, ENSG00000262294, ENSG00000262304, ENSG00000262434, ENSG00000262481, ENSG00000262633, ENSG00000262660, ENSG00000262681, ENSG00000262772, ENSG00000262831, ENSG00000262879, ENSG00000263020, ENSG00000263096, ENSG00000263212, ENSG00000263293, ENSG00000263307,
ENSG00000263312, ENSG00000263366, ENSG00000263585, ENSG00000263627, ENSG00000263809, ENSG00000263884, ENSG00000263917, ENSG00000263963, ENSG00000264070, ENSG00000264187, ENSG00000264300, ENSG00000264488, ENSG00000264527, ENSG00000264538, ENSG00000264545, ENSG00000264668, ENSG00000264772, ENSG00000264914, ENSG00000264920, ENSG00000264970, ENSG00000265008, ENSG00000265028, ENSG00000265257, ENSG00000265451, ENSG00000265818,
ENSG00000265888, ENSG00000265982, ENSG00000266036, ENSG00000266120, ENSG00000266149, ENSG00000266202, ENSG00000266441, ENSG00000266473, ENSG00000266824, ENSG00000266904, ENSG00000266929, ENSG00000266933, ENSG00000266950, ENSG00000266953, ENSG00000266969, ENSG00000267001, ENSG00000267002, ENSG00000267036, ENSG00000267059, ENSG00000267063, ENSG00000267110, ENSG00000267125, ENSG00000267140, ENSG00000267179, ENSG00000267261,
ENSG00000267280, ENSG00000267282, ENSG00000267314, ENSG00000267321, ENSG00000267322, ENSG00000267334, ENSG00000267340, ENSG00000267376, ENSG00000267395, ENSG00000267396, ENSG00000267416, ENSG00000267475, ENSG00000267477, ENSG00000267518, ENSG00000267552, ENSG00000267582, ENSG00000267592, ENSG00000267598, ENSG00000267629, ENSG00000267676, ENSG00000267681, ENSG00000267699, ENSG00000267737, ENSG00000267740, ENSG00000267751,
ENSG00000267768, ENSG00000267827, ENSG00000267852, ENSG00000267858, ENSG00000267905, ENSG00000267986, ENSG00000268061, ENSG00000268107, ENSG00000268133, ENSG00000268173, ENSG00000268186, ENSG00000268230, ENSG00000268364, ENSG00000268400, ENSG00000268434, ENSG00000268533, ENSG00000268614, ENSG00000268729, ENSG00000268744, ENSG00000268750, ENSG00000268784, ENSG00000268797, ENSG00000268858, ENSG00000268869, ENSG00000268870,
ENSG00000268889, ENSG00000268992, ENSG00000269026, ENSG00000269038, ENSG00000269054, ENSG00000269110, ENSG00000269139, ENSG00000269145, ENSG00000269148, ENSG00000269153, ENSG00000269242, ENSG00000269388, ENSG00000269403, ENSG00000269469, ENSG00000269476, ENSG00000269533, ENSG00000269547, ENSG00000269590, ENSG00000269646, ENSG00000269737, ENSG00000269749, ENSG00000269800, ENSG00000269859, ENSG00000269921, ENSG00000269954,
ENSG00000269961, ENSG00000270084, ENSG00000270149, ENSG00000270177, ENSG00000270299, ENSG00000270316, ENSG00000270344, ENSG00000270405, ENSG00000270412, ENSG00000270419, ENSG00000270435, ENSG00000270504, ENSG00000270532, ENSG00000270604, ENSG00000270607, ENSG00000270673, ENSG00000270705, ENSG00000270761, ENSG00000270775, ENSG00000270781, ENSG00000270839, ENSG00000270876, ENSG00000270927, ENSG00000270982, ENSG00000271002,
ENSG00000271022, ENSG00000271040, ENSG00000271086, ENSG00000271099, ENSG00000271119, ENSG00000271150, ENSG00000271251, ENSG00000271284, ENSG00000271335, ENSG00000271361, ENSG00000271380, ENSG00000271443, ENSG00000271538, ENSG00000271576, ENSG00000271581, ENSG00000271698, ENSG00000271711, ENSG00000271741, ENSG00000271784, ENSG00000271853, ENSG00000271855, ENSG00000271880, ENSG00000271888, ENSG00000271890, ENSG00000271938,
ENSG00000271991, ENSG00000272078, ENSG00000272081, ENSG00000272086, ENSG00000272104, ENSG00000272145, ENSG00000272146, ENSG00000272162, ENSG00000272172, ENSG00000272192, ENSG00000272195, ENSG00000272205, ENSG00000272259, ENSG00000272273, ENSG00000272277, ENSG00000272410, ENSG00000272438, ENSG00000272459, ENSG00000272502, ENSG00000272523, ENSG00000272524, ENSG00000272525, ENSG00000272556, ENSG00000272562, ENSG00000272645,
ENSG00000272647, ENSG00000272657, ENSG00000272662, ENSG00000272663, ENSG00000272677, ENSG00000272679, ENSG00000272693, ENSG00000272721, ENSG00000272741, ENSG00000272752, ENSG00000272762, ENSG00000272772, ENSG00000272822, ENSG00000272853, ENSG00000272869, ENSG00000272888, ENSG00000272894, ENSG00000272896, ENSG00000272916, ENSG00000272931, ENSG00000272967, ENSG00000272969, ENSG00000272980, ENSG00000272994, ENSG00000273004,
ENSG00000273025, ENSG00000273047, ENSG00000273049, ENSG00000273084, ENSG00000273106, ENSG00000273137, ENSG00000273154, ENSG00000273155, ENSG00000273179, ENSG00000273184, ENSG00000273189, ENSG00000273217, ENSG00000273249, ENSG00000273269, ENSG00000273270, ENSG00000273299, ENSG00000273340, ENSG00000273341, ENSG00000273345, ENSG00000273432, ENSG00000273472, ENSG00000273571, ENSG00000273596, ENSG00000273654, ENSG00000273674,
ENSG00000273677, ENSG00000273724, ENSG00000273734, ENSG00000274086, ENSG00000274259, ENSG00000274269, ENSG00000274322, ENSG00000274430, ENSG00000274562, ENSG00000274594, ENSG00000274605, ENSG00000274647, ENSG00000274760, ENSG00000274798, ENSG00000274874, ENSG00000274915, ENSG00000274922, ENSG00000275084, ENSG00000275161, ENSG00000275198, ENSG00000275294, ENSG00000275559, ENSG00000275645, ENSG00000275646, ENSG00000275674,
ENSG00000275871, ENSG00000275948, ENSG00000276019, ENSG00000276087, ENSG00000276089, ENSG00000276116, ENSG00000276141, ENSG00000276302, ENSG00000276784, ENSG00000276805, ENSG00000277072, ENSG00000277108, ENSG00000277112, ENSG00000277142, ENSG00000277460, ENSG00000277502, ENSG00000277524, ENSG00000277599, ENSG00000277602, ENSG00000277782, ENSG00000277830, ENSG00000277878, ENSG00000278013, ENSG00000278050, ENSG00000278083
